Organism: Homo sapiens
Source: ChEA3 tissue library, colon
Content: genes co-expressed with the factor in samples of this tissue

Co-expressed genes (300):
MAST2, HOXA5, ANO9, HOXB6, HDHD3, RAPGEFL1, VIPR1, HCN3, COQ4, CRIPAK, SHROOM1, STAP2, HOXB9, WASH2P, ULK3, D2HGDH, MTATP6P1, CCHCR1, DMAP1, RASSF7, SPIRE2, CH507-9B2.9, CPT1B, EXOC3, WASH7P,
ABR, WASH6P, BAIAP2L2, TMEM44, MIGA2, DCST2, PILRB, LLGL2, CHAD, MT-CO2, TRPM4, HOOK2, BDH1, ZACN, PIGZ, DTX4, NEK3, ENPP7P11, TPRN, MPND, CYP4F12, FAM156B, TMEM89, GSTK1, GBA2,
YBX2, PLXNB1, ARHGEF16, MT-CYB, PXMP2, IGSF9, HSD11B2, ECHDC2, HIGD2A, NADSYN1, VPS52, CH507-9B2.3, MSH5-SAPCD1, MT-ND3, GPT, CAMSAP3, NSUN5P2, MT-CO3, BICDL2, SLC29A2, ACADVL, ADCY6, TP53I3, CKMT1A, ABCC3,
EPHA10, MGAT4B, EPS8L2, NHERF4, TPCN1, COX4I1, RP11-231C14.4, CRYGS, NHSL3, INPP5J, MGLL, ERBB2, MT-ATP6, RABL6, PPIL2, TNK1, IHH, LGALS9C, CDHR1, PHKG2, MTMR11, ABO, SPINT1, PGAP3, RP4-635E18.9,
EDF1, RP13-104F24.3, ALS2CL, ME3, SLC6A7, ENGASE, EPS8L3, CENPV, ITFG2, SPACA4, MROH3P, MT-ND4, FO538757.1, RAB40C, EXOC3L4, VSIG2, HOXB3, RBM10, NAXD, RAVER2, ZNF768, PMM1, MT-ND1, CISD3, NR2F6,
RHOT2, SSU72, MPST, ZNF513, SLC33A2, ABHD12, DGKQ, CAMK2N1, SLC17A4, DGCR8, TMEM94, TMEM54, MT-CO1, PTK6, COX5A, URAD, REPIN1, C1orf159, ESRRA, OR7E91P, WNK4, TRAF4, ATG4B, ADRA2A, DAZAP1,
ZDHHC7, PLEKHA6, CDRT4, CTD-2583A14.11, TST, WASHC1, SLC25A23, LYPD8, SLC67A1, AMN, MZF1, SELENOO, INF2, PLEKHH1, FGFR3, AKAP1, CLDN7, ZNF700, HADH, RP4-669P10.19, ESRP2, RP11-777B9.5, STARD10, IRF3, DQX1,
PLCD3, MT-ND6, KLK1, CHMP4B, CTA-963H5.5, ZMIZ2, LCMT1, RNPEP, SEMA4G, LENG9, CAPN8, SCNN1A, NPIPB15, SLC22A5, HSF4, SGK2, CDK20, SIRT6, NOXA1, PNPLA2, MUM1, MST1R, OSBPL7, CCNL2, AHSA2P,
MMP15, AIFM3, UPK3BL1, HSD17B3, NPIPA7, PSME3IP1, C19orf18, PHYKPL, RP11-350E12.4, TPRG1L, TBC1D3L, SLC35D2, SERINC2, CDK5RAP3, DNPEP, CC2D1A, NFATC2IP, SLC9A1, SLC23A3, RALY, NAPRT, CAPN5, ACADS, MOGAT3, MTND2P28,
FASTK, IVD, INTS11, MRPS25, UCKL1, RAB17, ECHS1, RP11-552F3.12, NPIPB5, CPNE2, NPDC1, SPRN, SEPHS2, KLC4, AP003419.11, ST14, CAPNS1, MICALL2, ARRDC1, MINK1, EGFL8, TMEM37, COASY, SULT1A2, CLK2,
CGN, FCSK, CACNB1, MT-ND2, MAN2C1, URGCP, CACNB3, MAPK13, CTD-2369P2.12, GAK, ZNF703, GALNT12, ASAP3, HOXA7, ITPKA, NIT1, ERN2, TSC2, NDUFS6, DHRS1, AK1, ACSS2, KIFC2, NPIPB7, SMPD2,
NT5C, ARF5, RAC1, USH1C, HNF1B, MAMDC4, TMEM184A, RAB25, LDHD, EME2, NAA40, PFKL, CFL1, ZFYVE27, SLC22A23, HMGCS2, NDUFB9, PPP1R13B, SRC, GUCA2A, AVIL, NR1I2, NSUN5P1, CHKA, GYS1

Transcription factor: HOXB5 (homeobox B5)
